TAS2R20 (Homo sapiens): relations recorded in curated interaction databases

TAS2R20 interacts with PRKCA (BioGRID) [PMID 33961781].